negative regulation of glucosylceramidase activity (GO:1905124)
Homo sapiens, miEAA, GO Annotations mature

microRNAs (1):
hsa-miR-127-5p
